# ZIC5 (Zic family zinc finger 5)

Organism: Homo sapiens
Source: ChEA3 tissue library, endocrine glands
Content: genes co-expressed with the factor in samples of this tissue

Co-expressed genes (300):
ABCA12, RACGAP1, SLCO1B3, FIGN, KIF11, SKA3, AC125634.1, SMC4, MSANTD3, MTFR2, NAA15, SEPTIN7P1, SHCBP1, CLCA3P, OR2L8, KIF14, CEP55, FOXD4L5, ANKRD33B, ECT2, GBX2, CDKN2A, ANLN, RRAS2, DNA2,
SACK1D, MGAT5B, UTP23, NCAPG, FANCI, NCAPH, PABPC1, KIFC1, CATSPERQ, ASAP1, MYLKP1, CDCA5, DDX21, PLK2, WFDC12, SLCO1B7, ZIC2, HPS3, H2BW2, TPX2, PIP5K1A, CENPF, CH17-296N19.1, MKI67, CDCA2,
C18orf54, TSR1, CDCA4, MCM2, RFX8, NCEH1, IPO9, BAAT, CDC45, SH2D5, SNX25P1, RNF151, MCM4, IARS1, GALNT14, HKDC1, NRIP3, ALPK2, AC069282.6, PLK4, DIAPH3, RP11-288K12.1, PHB1P15, SLC17A3, RAD51AP1,
SLC25A32, RP13-1056D16.2, RP11-1378G18.1, RP11-102M11.1, AC013444.1, TAS2R2, HAVCR1, ALX4, CDCA8, FLNA, ESPL1, RAD54B, RUMY4, KIF18B, TSN, KIF20B, BCRP7, CPNE7, BCO1, ARHGAP11A, NYX, CIP2A, ERCC6L, ASPM, CDC25C,
NKX2-5, ARSL, MYBL2, IMPDH1P11, SLC7A5, NIBAN1, HEATR1, TERF1, CPNE3, IRAK1, WDR43, RPL7P25, METAP1, ELFN2, FJX1, RP11-564D11.3, TPT1P5, TOPBP1, AURKA, KPNB1, DEPDC1, IL31RA, CCNA2, RP11-697E2.7, AC011406.2,
FOSL1, RP11-356M20.1, ADAMTS3, RP11-293B20.2, PRKDC, DDX18, NRAS, DCAF13, UGT2B7, RP11-440J4.2, CENPE, HNF4G, URB2, TUBA1C, NOLC1, LY6K, TTK, CAMK4, ACTL6A, TOP2A, FEN1, NCAPD2, WWTR1, SLC32A1, RP13-644M16.5,
KIF4A, PKN3, RP11-381E24.1, INTS8, NPM1, SERTAD4, ZWINT, C8orf88, RFLNB, PAX2, AC243687.1, BNC1, TMPO, SOX7, SPAG5, RP11-89B16.2, TGS1, KIRREL1, CDC23, IQCJ-SCHIP1, JPT2, RP11-805F19.4, FOXM1, NUP188, ARMC1,
DNMT1, LBR, RP11-989E6.13, S100A2, TECRP2, UBASH3B, POP1, NEK6, CTD-2021K4.1, DEK, SLCO1B1, FAM90A17, GGH, POLQ, HJURP, PUDPP2, AIFM1P1, KRT18P39, TFAP2A, KRT81, IQGAP3, LMNB2, CICP11, DHFR, KCTD5,
KCNMA1, RP11-96O20.4, RHBDL3, CIMAP1D, CTC-360J11.4, UCK2, ENO1, KARS1P1, MTHFD2, SP140, TXLNG, FLG, ZBED4, PRDM9, PKHD1, CICP22, RP11-90H3.1, SPATA31E1, SLC6A19, SMPD4P2, KIF2C, CICP8, CALHM3, PARP1P1, MYH16,
CTD-3148I10.9, OR11K2P, OR4A16, IL13, ADORA2BP1, RP11-400K9.2, AC010522.1, ILDR2, OR7E105P, BCRP6, RP11-126O22.11, HMX2, RFPL4AP1, SPACA1, SLC22A14, TTC39DP, NPAP1P6, UHRF1, CD160, GAGE12C, GAGE12D, UTP20, SSU72P6, SAPCD2, EIF5A2,
PRR30, FO538757.2, TPT1P11, TSBP1, MTND1P20, DNM1P49, CEACAM18, GPR45, SRY, SSU72L5, RP11-163O19.11, HMGN2P30, WNT10B, SLC20A1, HS3ST3A1, RP11-219G17.6, SLC7A5P1, NOC3L, GINS1, UCMA, CICP23, KIF23, RP11-216N14.5, AC006509.4, RP1-290I10.2,
OR2J4P, PRR5L, SP9, TM4SF19-DYNLT2B, NBPF7P, GPR137B, THUMPD1P1, POM121L12, AC092159.1, SSU72L4, TRNP1, GOLGA8EP, KIF15, RP11-564C4.4, TFAM, RP11-1060J15.5, OR2M5, OR2M7, RP11-716A19.3, KIR3DP1, PLEC, RP11-345P4.11, MTDH, COTL1, CH507-236L23.2
